# ribonuclease MRP activity

Organism: Aspergillus nidulans FGSC A4
Source: Gene Ontology annotations
Aspect: molecular function
Evidence codes: IBA biological aspect of ancestor

Catalysis of the site-specific cleavage of RNA by a catalytic RNA-mediated mechanism; substrates include the A3 site in the ITS1 of pre-rRNA.

Genes annotated directly (3):
- ANIA_03652 (ribonuclease P protein subunit p40): contributes to, IBA
- ANIA_02252 (uncharacterized protein): contributes to, IBA
- ANIA_04631 (ribonuclease P subunit p20 family protein): contributes to, IBA

Identifier: GO:0000171
Synonyms: RNase MRP
Parent terms: is a RNA endonuclease activity; is a hydrolase activity, acting on ester bonds
